# RHO GTPases Activate Rhotekin And Rhophilins R-HSA-5666185

Organism: Homo sapiens
Source: Enrichr library Reactome 2022
Set type: genes taking part in a curated pathway
Resource: https://reactome.org/download-data

Genes (9):
LIN7B RHOA RHOB RHOC RHPN1 RHPN2 ROPN1 RTKN TAX1BP3
